Organism: Homo sapiens
Source: Enrichr library Rare Diseases GeneRIF Gene Lists
Set type: genes associated with a disease
Resource: https://www.ncbi.nlm.nih.gov/gene/about-generif

Genes (17):
- ABCD1 (ATP binding cassette subfamily D member 1)
- ACOX1 (acyl-CoA oxidase 1)
- DCTN2 (dynactin subunit 2)
- DNA2 (DNA replication helicase/nuclease 2)
- FFAR1 (free fatty acid receptor 1)
- GNPAT (glyceronephosphate O-acyltransferase)
- PEX1 (peroxisomal biogenesis factor 1)
- PEX10 (peroxisomal biogenesis factor 10)
- PEX12 (peroxisomal biogenesis factor 12)
- PEX13 (peroxisomal biogenesis factor 13)
- PEX14 (peroxisomal biogenesis factor 14)
- PEX16 (peroxisomal biogenesis factor 16)
- PEX2 (peroxisomal biogenesis factor 2)
- PEX26 (peroxisomal biogenesis factor 26)
- PEX3 (peroxisomal biogenesis factor 3)
- PEX5 (peroxisomal biogenesis factor 5)
- PEX6 (peroxisomal biogenesis factor 6)

Gene list: Zellweger syndrome
